GO term: sulfur compound metabolic process
Species: Aspergillus nidulans FGSC A4
Database: Gene Ontology annotations
Description: The chemical reactions and pathways involving the nonmetallic element sulfur or compounds that contain sulfur, such as the amino acids methionine and cysteine or the tripeptide glutathione.
Identifier: GO:0006790
Synonyms: sulfur metabolism; sulphur metabolic process; sulphur metabolism
Parent terms: is a metabolic process
Child terms with annotated genes: sulfur amino acid metabolic process (29); sulfate assimilation (9); acyl-CoA metabolic process (23); glutathione metabolic process (23); biotin metabolic process (4); coenzyme A metabolic process (12); sulfide oxidation (2); glucosinolate metabolic process (2); penicillin metabolic process (17); thiamine-containing compound metabolic process (4); sulfur compound biosynthetic process (70); sulfur compound catabolic process (11); S-adenosylmethionine metabolic process (12); thiazole metabolic process (1); hydrogen sulfide metabolic process (4)
Aspect: biological process
Evidence codes: IBA biological aspect of ancestor; IEA electronic annotation

Genes annotated directly (2):
- ANIA_08058 (putative sulfite oxidase): involved in, IBA
- ANIA_08449 (putative nitrate reductase): involved in, IBA

Genes annotated directly: involved in, IEA (4):
- ANIA_07034 (inositol monophosphatase family protein)
- metG (cystathionine beta-lyase STR3)
- AN1769
- ANIA_03456 (cystathionine gamma-synthase)

Further genes annotated to more specific terms (125):
cysB, ANIA_04305, bioDA, ANIA_06775, ANIA_07754, erg8, faa4, thiA, ANIA_10762, ANIA_05348, ANIA_05831, ANIA_08779, ANIA_01222, ANIA_07000, ANIA_10552, ANIA_06227, ANIA_01092, cysA, ANIA_08933, pkcA, ANIA_08215, pdx1, ANIA_11040, ANIA_09446, ANIA_08346,
ANIA_02473, ANIA_10284, palB, ANIA_09403, ANIA_01743, isa1, ANIA_10196, ANIA_02988, ANIA_07600, sD, ANIA_03972, ANIA_04774, ANIA_00401, acvA, ANIA_06648, ANIA_01834, ANIA_01825, ANIA_10444, ANIA_05218, ANIA_04081, palC, sA, palA, ANIA_06126, penDE,
ANIA_10273, ANIA_03849, ANIA_06162, ANIA_02514, ppoA, AN2882, ANIA_03298, ANIA_06399, ipnA, mde1, glr1, adi1, ANIA_08430, abd1, ANIA_02410, palF, ANIA_01694, ANIA_01202, ANIA_11033, ANIA_06936, ANIA_02436, mri1, ANIA_04793, mpkB, ANIA_10472,
ANIA_06024, ANIA_01752, ANIA_01879, ANIA_05652, ANIA_05820, ANIA_00868, hdaA, ANIA_01263, erg12, ANIA_03530, ANIA_02730, ANIA_02762, ANIA_01767, ANIA_11027, ANIA_01826, ANIA_01446, cysF, ANIA_03034, facA, ANIA_10379, mvd1, maiA, ANIA_02938, ANIA_04830, ANIA_08009,
ANIA_08032, fadA, ANIA_05162, AN10230, ANIA_06643, fphA, ANIA_07113, ANIA_06708, sC, ANIA_05883, ANIA_02042, ANIA_02948, metE, trm8, cysD, ANIA_06432, ANIA_10883, ANIA_03459, ANIA_10215, ANIA_03150, ANIA_08443, erg13, ANIA_06645, AN4914, ANIA_04443
